Organism: Sus scrofa
Source: Gene Ontology annotations
Aspect: molecular function
Evidence codes: IBA biological aspect of ancestor; IEA electronic annotation; ISS sequence or structural similarity

Genes annotated directly (5):
- USP14 (ubiquitin specific peptidase 14): enables, IBA
- RAD23A (RAD23 homolog A, nucleotide excision repair protein): enables, IBA
- PSMG1: enables, IBA; IEA
- BAG6 (BAG cochaperone 6): enables, IEA; ISS
- UBD (ubiquitin D): enables, IEA; IBA

Genes annotated directly: enables, IEA (9):
ECPAS, PSMF1, PSME4, ADRM1, USP13, UCHL5, SACS, PSMD14, ZFAND1

GO term: proteasome binding
Binding to a proteasome, a large multisubunit protein complex that catalyzes protein degradation.
Identifier: GO:0070628
Parent terms: is a protein-containing complex binding
